'de novo' NAD+ biosynthetic process from L-tryptophan
Xenopus laevis, Gene Ontology annotations

The chemical reactions and pathways resulting in the formation of nicotinamide adenine dinucleotide (NAD+), beginning with the catabolism of L-tryptophan into the precursor quinolinate. NAD+ is a coenzyme that interconverts with its reduced form, NADH, in many redox and catabolic reactions.

Identifier: GO:0034354
Synonyms: 'de novo' NAD biosynthetic process from L-tryptophan
Parent terms: is a aromatic amino acid metabolic process; is a NAD+ biosynthetic process; is a indole-containing compound metabolic process; is a proteinogenic amino acid metabolic process
Aspect: biological process
Evidence codes: IEA electronic annotation

Genes annotated directly: acts upstream of or within, IEA (4):
afmid.L, haao.L, kynu.L, nadsyn1.L
